Organism: Bos taurus
Source: Gene Ontology annotations
Aspect: cellular component
Evidence codes: IBA biological aspect of ancestor; IEA electronic annotation

Genes annotated directly (2):
- CRNKL1 (crooked neck pre-mRNA splicing factor 1): part of, IBA; IEA
- SYF2 (SYF2 pre-mRNA splicing factor): part of, IBA; IEA

Genes annotated directly: part of, IEA (14):
SNRPB2, EFTUD2, RBM22, SNRPD2, SNW1, XAB2, CDC5L, PLRG1, PRPF19, SNRNP40, SNRPB, CDC40, AQR, CWC15

Genes annotated directly: part of, IBA (5):
CWF19L1 CWF19L2 ISY1 SDE2 YJU2B

Further genes annotated to more specific terms (1):
TFIP11

GO term: post-mRNA release spliceosomal complex
A spliceosomal complex that is formed following the release of the spliced product from the post-spliceosomal complex and contains the excised intron and three snRNPs, either U2 or U12, U5, and either U6 or U6atac.
Identifier: GO:0071014
Parent terms: is a spliceosomal complex
Child terms with annotated genes: U2-type post-mRNA release spliceosomal complex (1)
